# PMC3025764__F4

Organism: Homo sapiens
Source: Harmonizome dataset PFOCR Pathway Figure Associations 2023
Set type: pathway

Metabolic regulation by FOXO1 in skeletal muscle (Pathway Figure Optical Character Recognition, )

Genes (7):
- CD36 (CD36 molecule (CD36 blood group))
- LPL (lipoprotein lipase)
- TSC1 (TSC complex subunit 1)
- TSC2 (TSC complex subunit 2)
- RXRA (retinoid X receptor alpha)
- PDK4 (pyruvate dehydrogenase kinase 4)
- MTOR (mechanistic target of rapamycin kinase)

Study: PMC3025764
Link: https://pfocr.wikipathways.org/figures/PMC3025764__F4.html
